microRNA set: 19307293
Species: Arabidopsis thaliana
Database: miEAA, miRBase Pubmed precursor

microRNAs (4):
- ath-MIR1886
- ath-MIR2111a
- ath-MIR2111b
- ath-MIR2112
